# LINC00920

Organism: Homo sapiens
Source: Enrichr library lncHUB lncRNA Co-Expression
Set type: genes whose expression correlates most with the named gene across public RNA-seq samples
Resource: https://amp.pharm.mssm.edu/lnchub/

Genes (100):
ALX1, ANKS1A, ANXA5, AP1S2, ASB9, BACE2, BFSP1, BIN3, C10orf90, CA14, CABLES1, CAPN3, CDH19, CDK2, CHCHD6, CLCN7, CYTH3, EDNRB, ETV5, EXTL1, FARP2, FMN1, FOXD3, GAPDHS, GLMP,
GPR143, GYG2, GYPC, HMCN1, HPS4, HPS5, IGSF11, IRF4, LRRN4CL, LZTS1, MFSD12, MGAT5, MIA, MIA-RAB4B, MIMS2, MITF, MLANA, MMP17, MOK, MRPL44, MYEF2, MYO10, MYO5A, NSG1, OSTM1,
P2RX7, PARVB, PAX3, PIGY, PIR, PLA1A, PLOD3, PLXNC1, PMEL, POLR3G, PPT2, PRAME, PSEN2, PYURF, RAB38, RANBP10, RENBP, RGS20, ROPN1B, S100B, SDCBP, SERPINE2, SGCD, SH3TC2, SHC4,
SLC24A5, SLC35B2, SLC45A2, SLC6A15, SNCA, SOX10, ST3GAL4, ST3GAL6, STK10, STX7, TBC1D16, TBC1D7, TEKTIP1, TFAP2A, TMEM229B, TNFRSF14, TRIB2, TRIM51, TRPM1, TRPV2, TYR, VAT1, WDFY1, ZC3H13, ZNF106
